Organism: Homo sapiens
Source: Human Phenotype Ontology gene annotations

Genes with this phenotype in their diseases (1):
- DHRSX (dehydrogenase/reductase X-linked): congenital disorder of glycosylation, type 1DD (OMIM:301133, 2/4)

Phenotype: Aplasia of the vestibular nerve
Absence of the vestibular nerve
Identifier: HP:0011393
Synonyms: Absent cranial nerve viii; Absent the eighth cranial nerve; Absent vestribular nerve; Aplasia of the eighth cranial nerve
Parent terms: is a Abnormality of the vestibular nerve
